# TG(20:3(5Z,8Z,11Z)/22:5(4Z,7Z,10Z,13Z,16Z)/20:2n6)

Organism: Homo sapiens
Source: Harmonizome dataset HMDB Metabolites of Enzymes
Set type: metabolite
Association: protein-metabolite associations by manual literature curation
Measurement: association by literature curation

Genes (34):
- APOA1 (apolipoprotein A1)
- APOA4 (apolipoprotein A4)
- APOA5 (apolipoprotein A5)
- APOB (apolipoprotein B)
- APOC3 (apolipoprotein C3)
- APOE (apolipoprotein E)
- CD36 (CD36 molecule (CD36 blood group))
- CEL (carboxyl ester lipase)
- CES1 (carboxylesterase 1)
- CETP (cholesteryl ester transfer protein)
- CPT1A (carnitine palmitoyltransferase 1A)
- CPT1B (carnitine palmitoyltransferase 1B)
- CPT2 (carnitine palmitoyltransferase 2)
- DGAT1 (diacylglycerol O-acyltransferase 1)
- DGAT2 (diacylglycerol O-acyltransferase 2)
- LIPA (lipase A, lysosomal acid type)
- LIPC (lipase C, hepatic type)
- LIPE (lipase E, hormone sensitive type)
- LIPF (lipase F, gastric type)
- LIPG (lipase G, endothelial type)
- LPL (lipoprotein lipase)
- MGLL (monoglyceride lipase)
- MOGAT1 (monoacylglycerol O-acyltransferase 1)
- MOGAT2 (monoacylglycerol O-acyltransferase 2)
- MOGAT3 (monoacylglycerol O-acyltransferase 3)
- MTTP (microsomal triglyceride transfer protein)
- P4HB (prolyl 4-hydroxylase subunit beta)
- PLB1 (phospholipase B1)
- PNLIP (pancreatic lipase)
- PNLIPRP1 (pancreatic lipase related protein 1)
- PNLIPRP2 (pancreatic lipase related protein 2 (gene/pseudogene))
- PNPLA3 (patatin like domain 3, 1-acylglycerol-3-phosphate O-acyltransferase)
- PNPLA4 (patatin like domain 4, phospholipase and triacylglycerol lipase)
- SLC27A1 (solute carrier family 27 member 1)

Link: http://www.hmdb.ca/metabolites/HMDB51270
